GO term: L-methionine metabolic process
Species: Sus scrofa
Database: Gene Ontology annotations
Description: The chemical reactions and pathways involving L-methionine (2-amino-4-(methylthio)butanoic acid), a sulfur-containing, essential amino acid found in peptide linkage in proteins.
Identifier: GO:0006555
Synonyms: methionine metabolism
Parent terms: is a sulfur amino acid metabolic process; is a proteinogenic amino acid metabolic process
Child terms with annotated genes: L-methionine cycle (6); L-methionine biosynthetic process (5)
Aspect: biological process
Evidence codes: IEA electronic annotation

Genes annotated directly (1):
- MTHFR (methylenetetrahydrofolate reductase): involved in, IEA

Further genes annotated to more specific terms (10):
ADI1, AHCY, ENOPH1, MTR, MRI1, MTAP, APIP, MTRR, NIT2, BHMT
